microRNA set: GO0032355 response to estradiol stimulus
Species: Rattus norvegicus
Database: miEAA, miRWalk GO mature

microRNAs (36):
- rno-let-7a-5p
- rno-let-7b
- rno-let-7b-5p
- rno-let-7c-5p
- rno-let-7d-3p
- rno-let-7d-5p
- rno-let-7i
- rno-let-7i-5p
- rno-miR-125a-5p
- rno-miR-129-5p
- rno-miR-132-3p
- rno-miR-133a-3p
- rno-miR-133b-3p
- rno-miR-138-5p
- rno-miR-15a-5p
- rno-miR-16-5p
- rno-miR-185-5p
- rno-miR-21-5p
- rno-miR-221-3p
- rno-miR-222-3p
- rno-miR-223-3p
- rno-miR-26a-5p
- rno-miR-290
- rno-miR-292-5p
- rno-miR-29a-3p
- rno-miR-29b-3p
- rno-miR-29c-3p
- rno-miR-30c-5p
- rno-miR-320-3p
- rno-miR-322-5p
- rno-miR-338-3p
- rno-miR-382-5p
- rno-miR-494-3p
- rno-miR-664-3p
- rno-miR-92a-3p
- rno-miR-98-5p
